Hypercholesterolemia
Homo sapiens, Enrichr library DisGeNET

Set type: genes associated with a disease
Resource: https://www.disgenet.org

Genes (239):
ABCA1, ABCB1, ABCB7, ABCG1, ABCG4, ABCG5, ABCG8, ABO, ACACA, ACACB, ACAT2, ACE, ACSL4, ADPRH, AFP, AGT, AGTR1, ALB, ANXA2, APC, APOA1, APOA4, APOB, APOBEC1, APOBR,
APOC2, APOC3, APOE, APOF, APP, APTX, AR, ARG2, ASAH2, ATF3, AVP, BCL2, BGN, BIN1, BUD13, C3, CABIN1, CAD, CALR, CAPG, CAPN10, CARTPT, CAV1, CCK, CCL2,
CCR2, CCR5, CD14, CD2AP, CD36, CD68, CES1, CETP, CHDH, CHI3L1, CLU, CNBP, COG4, COL15A1, COL3A1, CPB2, CREB3, CRP, CTF1, CXCL12, CXCL8, CXCR2, CXCR4, CYBA, CYP27A1,
CYP2B6, CYP2D6, CYP3A4, CYP3A5, CYP4F2, CYP7A1, DAB2, DDIT4, DEAF1, DECR1, DGAT1, DIH1, DLL4, DNAJC15, DYRK1B, EBI3, EDN1, EEF1A2, EPHX2, ESR1, F3, FCGR2A, FDFT1, FGF2, FLII,
FLNA, FLT1, FOXP3, FSHMD1A, G6PC1, GNB3, GNMT, GPD1, HBA1, HMGCR, HMOX1, HNF1A, HSP90AA1, ICAM1, IGF1, IL10, IL17D, IL1A, IL1B, IL27, IL27RA, IL4, IL6, INS, INSIG2,
IQSEC2, ITGAL, ITGAM, ITGB2, JAG1, KDR, LDLR, LDLRAP1, LEP, LEPR, LGALS3, LINC01194, LIPA, LIPC, LIPG, LMNA, LOX, LPA, LPL, LRP5, MICA, MIR27A, MIRLET7G, MMP9, MMRN1,
MPG, MT-TI, MTHFR, MYDGF, MYLK, NCF1, NLRP3, NOS3, NOX1, NOX4, NPC1L1, NPY, NR0B2, NR1H3, NR1H4, NR1I2, NR3C1, NR4A1, NR4A3, NR5A2, OCRL, OLR1, ORAI1, OSCP1, PCSK9,
PDX1, PHC2, PHKA2, PICALM, PLA2G1B, PLA2G2A, PLA2G6, PLA2G7, PON1, PON2, PPIA, PPP1R17, PSMD9, PTPRC, RAB9A, RAI1, REN, ROS1, RSPO1, S100A8, SACM1L, SCARB1, SCD, SCG2, SELE,
SELP, SERPINE1, SLC10A2, SLC25A13, SLC6A8, SLCO1B1, SOAT2, SOD1, SORT1, SQLE, SREBF1, SREBF2, ST8SIA4, STAT3, TBC1D9, TCHP, TLR4, TLR9, TNF, TNFRSF11B, TNFRSF1B, TNFSF14, TRAF1, TRAF5, TRAF6,
TRIB1, TTPA, UBIAD1, UCP1, UGT1A1, VCAM1, VEGFA, VLDLR, VWF, WASF1, WASF3, WASHC5, ZNF627, ZPR1
